# trimethyllysine dioxygenase activity

Organism: Mus musculus
Source: Gene Ontology annotations
Aspect: molecular function
Evidence codes: IEA electronic annotation; IMP mutant phenotype; ISO sequence orthology; ISS sequence or structural similarity

Catalysis of the reaction: 2-oxoglutarate + N(6),N(6),N(6)-trimethyl-L-lysine + O2 = 3-hydroxy-N(6),N(6),N(6)-trimethyl-L-lysine + CO2 + succinate.

Genes annotated directly (1):
- Tmlhe (trimethyllysine hydroxylase, epsilon): enables, IMP (part of carnitine biosynthetic process) PMID:37553674; IEA; ISS; ISO; 1 more

Identifier: GO:0050353
Parent terms: is a 2-oxoglutarate-dependent dioxygenase activity
